Organism: Homo sapiens
Source: miEAA, miRTarBase mature

microRNAs (1):
hsa-miR-335-5p

microRNA set: SLC22A15
